Tfap4 (transcription factor AP4) (part 3 of 3)
Mus musculus, TFLink, small- and large-scale evidence

Targets, continued:
Epop, Tpt1, Pcyox1, Alg5, H1f8, Malsu1, Fam151b, Ankrd6, Psmd14, Gna12, Akap8, Cyp2r1, Mdn1, Btbd2, Cops2, Atp6v0d2, Manf, Adam19, Fancg, Ifnar1, Foxj2, Cog6, Fmn2, Wdr3, Nif3l1,
Thap4, 2310009B15Rik, Inip, Cnp, Hnrnpr, Bfsp2, Plk2, Ttll4, Coq2, Ik, Pld3, Adamts8, Entr1, Necab3, Zfp958, Mrpl33, Pik3ca, Dnajc17, Las1l, Ccdc137, Nsun6, Mast3, Trpc4ap, Herc2, Zfp518a,
Maip1, Lmnb1, Ctdsp2, Qrsl1, Cyba, Mlec, Pafah2, Ammecr1l, Rpn2, Ubash3b, Caprin2, Plekhh3, Haus7, Cmtm4, Pfkfb2, Fbxo24, Nmral1, Dlg1, Ccdc66, Vcpkmt, Ndufaf7, Zdhhc17, Nfe2l3, Rnf113a1, Srp9,
Slc39a3, Celsr1, Ppcdc, Fosl1, Fhl3, Rpia, Fxyd5, Rnf10, Gas2l3, Rad51d, Ovca2, Lipt2, Sf3a1, Ube2n, Chchd7, Dlk2, Mospd1, Wdr91, Fem1b, Vti1a, Eri1, Ctxnd1, Zc3h15, Zfp12, Dapk3,
Ssbp3, Gbp9, Mdp1, Ube2c, Ptges, Nudt14, Ppil3, Snrnp40, Fam241a, Abcb10, Mrps16, Derl3, Top2a, Get1, Slc35f5, Wdr93, Ndufaf2, Rab37, Rab11a, Rbis, Ids, Ptpn23, Hdac7, Dusp22, 4930503L19Rik,
Gpr160, Zfp467, Atg2b, Snx29, Med11, B3gnt2, Timm50, Rpp21, Cers1, Acadl, Gm28053, Dsn1, Ccdc15, Gtf2i, Cul5, Prox1, Pms2, Svbp, Tmem106c, Bptf, Rnf170, Atf3, Med16, Hsdl1, Orai1,
Frg2f1, H1f2, Ralgps2, Mdm2, Arl10, Serinc1, Pfkfb3, Dpf3, Pdhb, Hcfc1, Neu1, Adipor1, Egln1, Klf9, Prpf6, Pigs, Mtfr1l, Cspg5, Prmt3, Endod1, Qsox1, Epg5, Gon4l, Kctd9, Ddb1,
Plekhm2, Alg3, Armc10, Arsk, Mafg, Arl13b, Fam161a, Slc17a9, Cdo1, Pnkd, C2cd2, Slc35e1, Lekr1, Psmg2, Tial1, Usp4, Gm5475, Spout1, Slain2, Tctn1, Rnf11, Abhd15, Usp20, Baiap2l1, Serpinb6b,
Ankrd13a, Cops6, Raver2, Ldah, Snrnp27, Sgpl1, Fbh1, Ankra2, Dennd5a, Coq7, Apcdd1, Trappc14, Spast, Naa50, Zw10, Nup214, Msto1, Taf1, Traip, Kcnh2, Cox7a2, Vps13c, Plat, Map2k4, Dnmt1,
Lyrm7, Parp2, Xrra1, Rab27a, Tet3, Immp2l, Agps, Eif1ad, Pggt1b, Mllt11, Bmf, Prr14l, Slc29a3, Slc25a36, Cryzl1, Nudt1, Ran, Taz, Rps16, Pogz, Zfp36l1, Cnih2, Rps6ka5, Nudt18, Eaf2,
Pml, Kdm7a, Stag2, Aen, Rad51c, Lin37, Ift20, Msrb3, Rbm19, Snn, Tmem126a, P3h1, Ttc13, Rubcn, Endog, Eif3i, Efcab7, Cfap126, Tph2, Gtpbp3, Trim3, Sh3pxd2a, Mnd1, Hmg20b, Birc3,
Bag5, Asf1b, Ifih1, Aprt, Foxred1, Mlf1, Edem2, Nemf, Tyro3, Prpf38b, Akap17b, Cdh15, Tle4, Nme2, Ap2m1, Elp2, Uba52, Cnot6l, Pfn1, Med22, Telo2, Ddi2, Safb, Sepsecs, Maco1,
Raf1, Sap30bp, Zmym3, Lats1, Cand2, Pctp, Tnk2, Cln8, Vax2, Dclre1b, Mccc2, Syt13, Pxmp4, Scai, Camkk1, Elf1, Gnb3, Bcap29, Casp8, Tango6, Gxylt1, Ypel3, Myo1f, Nat9, Ccdc73,
Zkscan5, Nek8, Nrdc, Coa3, Mcrip2, Slc20a2, Gpkow, Ap1s2, Rpa1, Napsa, Eif3m, Zc2hc1a, Ncoa6, Ppil1, Cant1, Zfp652, Gmfg, Prpf40b, Ss18l2, Prkdc, Smim26, Hoxd1, Spice1, Stoml1, Mgat4b,
Pemt, Svil, Yju2, Nup93, Ncapg2, Cox5b, Scnm1, Nat8f1, Slc35b1, Rbl1, Mrpl49, Pdk3, Slc35g1, Tra2a, Cilk1, Otub2, Arhgap35, Tmem123, Phf23, Bcar3, Mex3c, Chac1, Tpk1, Tec, Ngdn,
Tmem245, Pus7l, Ppp1r15a, Dusp19, Fnta, Ribc1, Ndfip2, Cuedc2, Ergic1, Rasd2, Abat, Ano10, Shcbp1, Adora2b, Fam114a1, Aph1a, Map3k20, Nsmce2, B3glct, Map3k12, Arhgap4, Sptlc2, Cfap45, Fam91a1, Gpx1,
Arap2, Pheta1, Crocc, Tuft1, Thra, Psmd13, Tgs1, Acap2, Tmem240, Fgfr1op2, Abhd17b, 6430550D23Rik, Dynlt5, Fbxo11, Mapk1, Pex10, Ggt7, Dok4, Lmtk2, Wdr24, Dpf2, Rasa2, Ap3m1, Rif1, Scyl2,
Gstm5, Gskip, Trub1, Dhx36, Enkur, Jdp2, Gm5113, Abcb6, Tmem203, Zfp984, Psma6, Micu2, Mthfr, Ddx19b, Poc1b, Aatf, Tmem175, Hipk3, Actr8, Aip, Epb41, Lzts3, Dcun1d2, Trip12, Arhgdig,
Vps54, Trmu, Rpl36, Gm43738, Osbp, Nfe2l1, Hrh3, Gpr155, Mak16, Dock9, Tcp1, Lix1l, Maea, Txndc5, H2bc22, Mfn2, Mier3, Itga4, Nrip1, Pyurf, Sipa1l3, Atp6v0c, Prps1, Zbtb24, Dpf1,
Zfp292, Pcgf6, Il10rb, Hsph1, Slc37a4, Btg1, Ift54, Slc35h1, Ppp3cb, Dnmbp, Zfp24, Vezf1, Mgst3, Srprb, Gtf3c2, Nol7, Cmc1, Pax6, Cul7, 1810024B03Rik, Garem1, Mrps18c, Foxk1, Prkcb, Nipsnap3b,
Nemp1, Cdk6, Patl1, Fancd2, Dnajc2, Ccdc136, Dnajb5, E030030I06Rik, Atxn3, Gm8369, Sema6d, Fa2h, Cpne9, Atpsckmt, Bnip3, Mapre2, Eif3c, Tut7, Ephx1, Bmyc, Hycc1, Rasgrp3, Pbk, Rpl39, Suclg1,
Cibar1, Megf10, Tufm, Dnajc21, Elovl5, Fank1, Herc6, Ifi27, Bpgm, Trnt1, Fhip2a, Nt5c3, Pomt1, Ralgapb, Zfp239, Sptssa, Hnrnph1, Nrxn2, Erbb3, Pdcd4, Tent4a, Sft2d2, Mapk1ip1, Tnfrsf9, Gbf1,
Zbtb39, Cbarp, Psmb5, Siral2, Shox2, Vps37a, Dnajb6, Myo1c, Chfr, Fhit, Hectd1, Rpl13a, Fastkd3, Gstcd, Taf15, Tut4, Clic1, Lman2l, Tbl3, Man1b1, Dnajc28, Wdr4, Hbp1, Atp5me, Zfp846,
Ammecr1, Cbr1, Zfp287, Mettl17, Ccser2, Cbll1, Mrps2, Trappc1, Ints7, Dbi, Ppp2r1b, Pdcd5, Tceanc2, Syt14, Zfp69, Map4k2, Adamts17, Polr2g, Zfp236, Atpaf2, Slc22a23, Erap1, Rwdd1, Tuba1b, Mien1,
Tmem183a, Spsb3, Pdgfb, Hrob, Bbs5, Sec63, Dcaf15, Gosr2, Rbm8a, Atp1b3, Slc12a4, Liat1, Rpl27, Ric8a, Dmap1, Idnk, Cd79a, Stard3, Slc25a13, Orc2, Crtac1, Taok3, Maff, Ppargc1b, Matcap1,
Rbbp9, Rbbp5, Ifi35, Commd4, Prdx1, Boll, Rims1, Gng12, Numbl, Ddias, Shpk, Cpne4, Mib2, Metrnl, Tmem87b, Slc16a10, Foxa3, Zcchc4, Pakap, Plekho2, Plekhm3, Ccdc107, Hspe1, Rmnd5b, Cdc73,
Prkcz, Repin1, Cux1, Ciz1, Gemin6, Kcnk13, Mrpl38, Slc12a7, Phf14, Etv4, Cyp2u1, Mknk2, B4galnt1, Alk, Zfp91, C1qtnf1, Bop1, Reep2, Yipf1, Aagab, Tmem179b, Dennd2c, Etnk1, Nfkbib, Cog7,
Gm28557, St3gal4, Apmap, Aimp1, Kctd5, Pithd1, Prdm13, Usp14, Pmf1, Borcs8, Snx1, Gins3, Nus1, Prkce, Cct6b, Vsig10, Get4, Nr2f6, Abcd4, Papss1, Tmem237, Cdnf, Haus8, Tyms, Dph5,
Ccdc92, Gsdmd, Mcrs1, Tex15, Sox12, Atp5mc3, Ift38, Hyi, Xrn2, Nr6a1, Tmem9, Fcho1, Spidr, Mkrn1, Rhbdf2, Tln1, Naa38, Gm21992, Gpsm2, Kcng1, 1810010H24Rik, Grpel1, Tmem258, Adrm1, Asb13,
Bid, Usp15, Lef1, Sgk3, Ccdc88a, Pals2, Tbc1d8, Stxbp5l, Cox5b-ps, Kpna4, Magi1, Galnt12, Pdzd8, Ak5, Sec61g, Sc5d, H2ac22, Trim27, Nova2, Tprg1l, Zmym2, Capn5, Pcsk4, Rabggtb, Rtl8b,
Fam131a, P2rx2, Lrrc42, Ap1m1, Sez6, Ndufaf8, Slc30a7, Psma7, Socs5, Derl2, Epn1, Rgs10, Nyap1, Zfp609, Washc5, Tmc8, Prickle1, Coro6, Coa8, Zscan12, Fgd2, Slc7a1, Epc2, Tspan18, Cnot7,
Rims3, Rps20, Iglj3, Washc3, Cers4, Tagap, Uxt, Myl6b, Tfr2, Net1, Dcbld1, Jag1, Ptges3, Mapkap1, Gpr18, Cyb5r1, Fkbp11, Lipg, Lysmd3, Ube2i, Kcnk6, Birc5, Gbp6, Eml3, Fcf1,
Atg5, Aph1b, Abca5, Csnk2a1, Slc35g2, Naa25, Prkab2, Nsdhl, Mix23, Mrps18b, Mrtfa, Amz2, Prkaca, Mtg1, Zfp759, Dph2, Coq8a, Tubb4b, Kalrn, Stox2, Arhgap26, Epb41l4a, Mast4, Pank3, Ube2d1,
Chd8, Rpp25l, Lrsam1, Cggbp1, Matr3, Cfap36, Nbn, Emilin2, Dst, Fbxo27, Scaf4, Phtf2, Mrpl12, Relt, Ehbp1, Tusc3, Pfdn5, Nfatc3, Tfb1m, Hoxa4, Cenpo, Tmem9b, Kat14, Snx11, Trim25,
Ppp1r13b, Trim36, Pex3, Pcyt2, Lrba, Larp7, Hemk1, Btd, Nudt13, Egfl6, Rgs12, Gmeb1, Msh3, Nol11, Actr2, Pim2, Pnisr, Slc66a2, Shq1, Tspan13, Zbtb41, Cyren, Kcnh3, Rps11, Lztr1,
Il6st, Proser1, Myzap, Pdzph1, Elfn2, Wbp2, Tatdn1, Large1, Pcnx1, Oxsm, Zfp850, Rnf20, Ccdc12, Iars1, Bmpr1a, Tlr9, Cystm1, Far1, Cyc1, Sik2, Rogdi, Sgms1, Vwa3b, Chmp2b, Mis18bp1,
Magohb, Oscar, Btbd10, Slc35a2, Stk16, Pik3r2, Zfp579, Sntb2, C2, Snx27, Fndc11, Itpr1, Mrpl51, Cpsf1, Smad5, Gpbp1, Trim24, Prkci, Tut1, Insig2, Rbm17, Vrk3, Tmem14c, Parg, 4933424G06Rik,
Upp2, Mtmr1, Eps15l1, Ripk2, Llph, Colgalt1, Ipo4, Chmp5, Ppox, Klhl9, Ipo5, Tor1aip1, Cad, Tcf19, Ogfrl1, Pum3, Ift74, Fv1, Cd69, Marcks, A330017A19Rik, 1600014C23Rik, Btbd19, Tmem35b, Dab2,
Enpp1, Tada2a, Ubqln4, Adarb1, Camkk2, Fbxl17, Cby1, Ndufb6, AY074887, Slc10a7, Pak4, Inpp1, Vapa, Arhgef9, Fbxo22, Faxc, Mgmt, Eif3f, Pop5, Mtrex, Arf3, Acot8, Sinhcaf, Tbc1d9b, Hspbap1,
Sfxn2, Scnn1g, Tdrp, Stoml2, Mcfd2, Pcmtd1, Myo5b, Timmdc1, Sec62, Mri1, Fcsk, Ikzf5, Atl2, Man1a, Ccno, Mtap, Cox8a, Abl1, Ctsh, Cc2d1b, Anapc11, Reck, Kif20a, Dip2b, Nbeal1,
Gdpgp1, Hapln4, Rnaseh2c, Pcmtd2, Pigw, Shc4, Rad1, Bcat2, Sumo2, Lman1, Zfp583, Trim14, Abhd10, Cntd1, Hlf, Leprot, Ethe1, Eif3e, Dnajc16, Gdi2, Vapb, Prrt2, Mterf1b, Ak7, Clstn2,
Ets2, Rtraf, Ppdpf, Uimc1, Ercc2, Cd5, Rgs3, Tsc1, Plekhh1, She, Pcca, Mtf1, Ndufb5, Sufu, Pimreg, Trim62, Satb1, Lrrc59, Arfip2, Vti1b, Keap1, Tada3, Zfp82, Pias4, Rrad,
D630045J12Rik, Hbegf, Rhbdd2, Sptbn4, Stip1, Ints4, Mta3, Arhgef3, Kcnq1, Tubgcp4, Coq9, Txnl4a, Map3k11, Pspc1, Sec61b, B3galt6, Rhno1, Ddx25, Ell3, Rpusd1, Ttc8, Gtf2f1, P2rx4, Zfp420, Zfp580,
Polr3b, Msrb1, Xylt1, Rundc1, Adamts10, Nrm, Exog, Fth1, Rnf167, Cep112, Sgsm2, Sdad1, Zfp954, Dhx8, Cox10, Dcaf7, Raver1, Farsb, G6pc3, Mrps28, Wnt10a, Mcat, Dpy30, Cass4, Calm1,
Ppp1r8, Ak9, Faah, Mtx2, Inpp5a, Natd1, Dctn6, C1galt1c1, Rheb, Cd27, Prmt9, Morc3, Yars2, Lrrc46, E2f8, Gipc1, Lig3, Rnf14, Zfp553, Lrrc40, Dck, Stxbp2, Mfsd12, Galns, Atg2a,
Apool, Nup88, Fntb, Ywhag, Agrn, Gtf3a, Vdac2, Ptcd1, Ewsr1, Sgf29, Ttc9c, Oma1, Ngly1, Zbtb47, Mutyh, Szt2, Zcchc7, Pip4k2b, Ntmt1, Mrgbp, Fstl3, Slco4a1, Tsr2, Intu, Ncbp2,
Nfkbil1, Cryl1, Uhrf1, Scamp5, Gypc, Polr3d, Ergic3, Atrip, Tbl2, Cmtm8, Etnk2, Ssu72, Scpep1, Eif2ak3, Slc25a44, Phactr4, Rhpn2, Cdkn1c, Washc2, Kif9, Rpusd4, Tbc1d13, Ndufb4, Pask, Cpsf4,
Caml, Tnip2, Gm10699, Slc33a1, Plpp1, Rnf121, Rab4b, Slu7, Smyd4, Zfp770, Cct3, Hgs, Csnk1e, Zfp715, Kif17, Otulin, Wnk2, Prokr1, Lag3, Sgk1, Ndrg3, Cdk2ap1, Rfxank, Gnl1, Cbr4,
Fam161b, Bzw1, Cecr2, Zfp839, Acacb, Cacng2, Trmt2a, Rbbp7, Phf19, Pik3cd, Uqcrc2, Gramd1b, Fkbp7, Thbs3, Emid1, Fbxo5, Cep72, Hspa14, Cox4i1, Jmjd4, Nkap, Ankrd27, Armc7, Slc39a7, Mex3d,
8030441M13Rik, Slc39a13, Tbc1d25, Mdh1, Czib, Slc25a11, Cfap61, Nkiras2, Mbp, Gprasp1, Sdhaf3, Agtrap, Tacc3, Erc1, Mrnip, Adck1, Vkorc1l1, Nudt3, Rer1, Itga2b, Ring1, Ppp2r3d, Taok1, Ppp1r11, Mettl16,
Igsf9, Il16, C2cd3, Kdm3a, Hdac6, Polr2l, Exo1, Ahcyl1, Ahdc1, Akap9, Rasa3, Bank1, Ttpal, Rpl10, Exd1, Rabgef1, Serbp1, Gnal, Neil3, Myo19, Sec14l1, Cox18, Rras2, Trmt5, Foxn3,
Atp13a2, Smim5, Metrn, Ttc39d, Sdha, Abcg2, Fbrsl1, Myo1d, Tnrc6b, Cited1, Dpy19l3, Gm29427, Ythdf3, Dap3, Spopl, Sra1, Ass1, Hlcs, Magi3, Rxrg, Clec2d, Sqstm1, Il17f, Dcph1, Creb3l1,
Rnmt, Elp1, Arfgef1, Gm10941, Atraid, Lamc2, Psmd8, Smpd3, Ctnnb1, Ift52, Hat1, Usp22, Orc1, Npat, Dnm2, Cyp1b1, Lamtor1, Kcnmb4, Nup153, Ttl, Klf16, Ext2, Nup85, A830005F24Rik, Nxph3,
Mvk, D5Ertd579e, Slc25a3, Tmed7, Jpt2, Tnfrsf22, Cdt1, D3Ertd751e, Bora, Rnf157, Tstd2, Tpmt, Dync1li1, Zfas1, Fam3a, Rrm2b, Gmip, Amfr, Pde4c, Cntnap5b, Btg3, 1810049J17Rik, Uqcc3, Wdr59, Scamp4,
Enho, Zbed6, Snupn, Spag5, Ccdc191, Lrrc27, Kctd2, Ift22, Mrps23, Med18, Lbx1, Lrrc8b, Crkl, Sema6a, Cops8, Zrsr2-ps1, Stk10, Pde3b, Fhl2, Ccdc40, Chrna9, Ubxn10, Ibtk, Traf7, Thumpd2,
Acot7, Dnajc19, Rita1, Elovl4, Taf12, Commd3, Nmt2, Prf1, Pptc7, Bltp3a, Asph, Dpep2, Klhl3, Tfdp2, Sdhaf1, Mid2, Ccin, Cplane1, Ndufa8, Hmmr, Cyth3, Tmem234, Klhdc3, Astl, Tmem87a,
Peds1, Tcta, Fam216a, Fastkd1, Usp42, Mapk9, Nr1h3, Prkag1, Chmp6, Cs, Mapre1, Epb41l4b, Ptpn20, Guf1, Arhgap45, Rab29, Iqce, Cfap299, Dusp10, Dele1, Carmil3, Lonrf1, Cul4a, Ptp4a3, Spata6,
Dyrk3, Ccdc117, Pik3ip1, Ggcx, Slc27a4, Fmnl1, Rapgef6, Ywhaz, Ptk2, Entrep3, Xylt2, Rnf6, Mrpl48, Sema4c, Arnt, Cep68, Zfp449, Rpp30, Zfp827, Dynlt3, Mtmr4, Mbtps1, Pmpcb, Gphn, Gnpat,
Dstyk, Usp30, Rapgef2, Catsperd, Nelfcd, Ecpas, Wdfy1, Rnf138, Tmtc2, Uqcc4, Cops3, Preb, Ism1, Hexim1, Siva1, Tigar, Ppp1r12a, Bdp1, Ralbp1, Gadd45g, Rassf2, Cyp4f17, Ube3b, Atp6v1c1, Rbbp6,
Qrich1, Rilp, Tnfrsf12a, Taf9, Tmem158, Ep300, Cpeb2, Gtf2ird2, Hdhd3, Zfp830, Hltf, E130116L18Rik, Aldh6a1, Smg9, Ep400, Glod4, Exosc3, Spmip2, Mrpl44, Hs3st3a1, Snx15, Itm2b, Nfrkb, Papola, Foxj3,
Gm527, Thoc1, Pars2, Cep192, Hdlbp, Dok6, H2ax, Syt16, Ltk, Ilf2, Numb, Zfp935, Wfdc3, Ogfod1, Cyb5b, Eif4a1, Entpd1, Csf1, Zfp64, Zmym5, Endou, Pkd2l2, Rab26, Sstr2, Ankfy1,
Prodh, Prpf38a, Ccm2, Npr2, Zfp521, Socs6, Scn1b, Ngrn, Mosmo, Uap1, Vps25, Coq5, Nup35, Samhd1, Nfyb, Stxbp4, Chd1l, Cyth4, Psmb2, Ippk, 4833439L19Rik, Pole3, Ctu1, Ube2t, Abca3,
Atxn7, Calr, Cspp1, Stx11, Zeb1, Mettl23, Sec11a, Pknox1, Sphk2, 1700064H15Rik, Cdca3, Arid3b, Ier2, Banf1, Prss36, Slc38a10, Wdr33, Zmym6, Ndor1, Serpine2, Srd5a3, Tmem270, Dact1, Spata6l, Anks1,
Msn, Pip5k1a, Mtcl2, Spindoc, Tnrc6c, Ogt, Rbbp4, Borcs7, Ccdc92b, Ssc4d, Anapc13, Zhx1, Jak2, Sdhc, Sf3a3, Brd8, Ywhae, Bckdk, Ing3, Tex261, Fam241b, Stpg1, Cep63, Parp6, Ext1,
Pbld1, Slc30a5, Dydc1, Zfp868, Snrnp35, Arpc4, Lsg1, Rras, Capn7, Mdh2, Sh3glb2, Eapp, Maml3, Hsf2, Bet1, Ndufs5, Tmtc4, Ube2j1, Tnfaip1, Ggh, Slamf1, Wfdc21, Nme6, Rdh14, Hexa,
Timm44, Dvl1, Ddhd1, Mtif3, Cth, Eogt, Naga, Spop, Ankrd60, Mrps10, Elp3, St3gal2, Cdadc1, Arf2, Zfx, R3hdm1, Dad1, Eif4a3, Lrrc58, Tpm3, Smad3, Kiss1r, Acsf2, Cdk5r2, Rassf5,
Polb, Ndufb9, Ntn3, Pan2, Smtn, Zfp688, Ints2, Ero1a, N4bp2, Cdk16, Nme1, C1qbp, Tmem181a, Hnrnpul2, Ddx59, Ggct, Pak6, Arl5a, Mtnap1, Iffo2, Atp8b3, Dgkd, Serac1, Pnpla7, Zer1,
Cpeb1, Slc44a1, Nipsnap1, Zmat1, Usp25, Agbl3, Zc3hav1, Pus10, Phb2, Ywhab, Abl2, Trps1, Senp2, Zfp395, Gpbp1l1, Serhl, Kifbp, Copg1, Clcn6, Ms4a1, Mtarc2, Ttyh2, Psap, Ndufaf6, Cpsf3,
Osbpl9, Dnaaf19, Eif2s3x, Vps51, Dtymk, Smchd1, Fars2, Ncbp1, Mtln, Ccdc112, Gbx2, Adat3, Orai3, Use1, Pcna, Srek1ip1, Mterf4, Nbr1, Ppp2r5c, Gcn1, Nsun3, Dimt1, Tcp11l2, Map3k9, Hspa4,
Ercc1, Sarm1, Rtn3, Gimap1, Klhl10, Arfgap1, Phlda3, Brd1, Ctnna3, Pacrg, Coro2b, Hscb, Tmem220, Ca7, Zfp110, Rraga, Commd10, H2-T24, Stt3b, Popdc2, Uap1l1, Pelo, Recql4, Snx3, Stx16,
Xrcc3, Rpl35, Inafm2, Nelfa, Areg, Thop1, Impact, Irf2, Ccdc80, Cdip1, Rnf5, Arhgef40, Dguok, 2610008E11Rik, Psme1, Ubqln2, Nfkb2, Arpc2, Ppp1r18, Grk2, Prelid3a, Pisd, Cbx7, Ivns1abp, Lrfn4,
Ube2z, Gpatch1, Tent5b, Crtc2, Nptn, Pias1, Odf2l, Ptdss2, Dnajb3, Gm43720, Lmf2, Sema6b, Batf, Anapc5, Actn4, Zfp143, Tomt, Xtbd1, Glrx5, Ckap2, Diaph1, Yae1d1, Rap1b, Psmc4, Atr,
Anapc2, Cog5, Wdr5b, Myl6, Ctnnbl1, Slc29a4, C1galt1, Plk4, Dhx33, Bzw2, Isy1, Tmem267, Pxylp1, Slc10a4-ps, Abcf2, Kif21b, Simc1, Cnep1r1, Hcfc2, Nucks1, L3hypdh, Dclk1, Gars1, Tusc1, Actb,
Frs3, Tmsb10, Pfdn4, Micall2, Fundc2, Rnf122, Drc2, Crtc1, Bola3, Zfp316, Ints1, Vpreb1a, Tmsb4x, Nherf1, Rhog, Gaa, Dnaaf4, Fam185a, Fasn, Exosc5, Hcn3, Zc3h12a, Echdc1, Arl4c, Cd86,
Apba1, Dut, Tuba4a, Pofut1, Acvr1, Lmo4, Rsrc1, Mrps21, Zfp787, Rap2a, Sema4d, Csrp2, Bud23, P4hb, Nelfe, Cfap44, Abhd11, Haus2, Srebf1, Pigl, Psmd1, Pinx1, Cdkl4, Hk1, Trmt61a,
Dgat2, Coasy, Ppip5k1, Tor1b, Gm43302, Chaf1b, Spred3, Cd22, Zfp619, Tubb3, Mgme1, Egln2, Atp5mk, Shoc2, Irf2bp1, Mrs2, Mpv17, Asxl2, Tubgcp2, Mettl26, Znhit1, Cct4, Gtpbp2, Etfa, Usp37,
Pop4, Ppp1r9b, Dipk1b, Ccnd2, Tmem201, Cdc42bpb, Rad18, Tbca, Ildr1, Mogs, Pard3, Itgav, Ptpdc1, Fbxo46, Zdbf2, Zfp280d, Phf1, Rnf220, Slc35b4, Ctbs, Oip5, Dram1, Cyp51, Ago3, Terf1,
Ptprj, Sqle, Wdr47, Hes1, Arx, Poli, Syngr1, Dnai4, Prelid1, Kctd20, Qki, Cd44, Fchsd1, Tango2, Snx17, Hnrnpl, Mdfi, Lrrc9, Mpzl1, Map2k3, Puf60, Sugct, Map3k6, Cdca4, Asb1,
Smim29, Slc4a8, Pak1ip1, Marchf7, Coro1a, Sms, Klc2, Drap1, Aplp2, Eef1akmt2, Atosb, Spint2, Cpt1a, Pomt2, Ipo9, Kin, Cdkl5, Fbxo10, Lpin2, Zfp410, Zfp729b, Trf, Ttc21b, Thap12, Arid2,
Dab2ip, Cep104, Rpa3, Hspd1, Exosc8, Usp19, Polr3k, Pelp1, Uggt1, 4930519P11Rik, Wif1, Ttc4, Rnf19b, Slc35e3, Aptx, Actr1a, Bspry, Tmem242, Ap5z1, Alg2, Gpr137c, Mrps6, Pcnx4, Calcoco1, Hdhd5,
Kctd18, Zfp157, Myc, Rsrc2, Lamb3, Sec22c, Tstd3, Klf10, Ireb2, Snrpg, Ascc1, 1700001O22Rik, Mapk8ip2, Meak7, Mkln1, Eif3g, Ptgr2, Dusp4, Scaf8, Nrarp, Lta4h, Apaf1, Ubxn6, Ptp4a2, Aqr,
Slc35a4, Lgr6, 4930558K02Rik, Mlxip, Top6bl, Mrpl10, Gm5464, Psmc6, Kmt5b, Ccndbp1, Btf3, Bend5, Apobec1, Nfkbie, Slc25a16, Stat5b, Psip1, Mapre3, Psmb6, Neurl1b, Cmc4, Wrap53, Zfp786, Ppm1a, Zfp551,
Ranbp1, Rnf40, Dusp16, Ctps1, Zfp944, Naxd, Cul4b, Syn1, Dzip1, Ube3d, Nono, Ccdc148, Cebpz, Hmgn1, Jazf1, Kif18a, Ints6l, Usp24, Cacna1b, Slc2a13, Calm3, Rbm42, Rmnd1, Tpgs2, Nmt1,
Tmem150a, Mak, Xkr6, Elac1, Atp4a, Git1, Lgalsl, Gm28778, Uck2, Ccdc22, Khsrp, Pik3r5, Smim7, Uggt2, Arhgap17, Cdkn3, Fxr1, Gtf3c6, Ddx6, Rac2, Tcn2, Znhit6, Dnajb2, Tep1, Smim10l1,
Cabin1, Zmat3, Fam120a, Ptpn13, Rnf214, Ebf1, Aarsd1, Gm9776, Hspb9, Blnk, Dusp23, Hagh, Mpc2, Actr3, Serf2, Lins1, Cep95, Tigit, Pja1, Tbc1d12, Polr2i, Map3k3, Tnfrsf13c, Snap47, Prpf39,
Dlx1, Pdzd7, Zkscan8, Spg21, Akap7, Mynn, Tmed8, Utp23, Ankrd10, Pin4, Smad7, Caskin2, Mlkl, Klhl7, Gm29609, Brf1, Abhd14b, Wdr74, Ppp1cb, Cxxc5, Riok2, Rnasel, Clhc1, Ddx49, Myadm,
Prex1, Rusf1, Tbrg4, Syt2, Arcn1, Ppp4r3b, Polrmt, Pawr, Plod3, Mettl25, Nadsyn1, Pcyt1a, Otulinl, Fig4, Hnrnpul1, Trappc9, Hspa5, Eif4e, Eprs1, Cnot10, Tnfrsf13b, Slirp, Dennd4b, Slc2a8, Ccar2,
Atp13a4, Fbxo6, Hexim2, Phf21a, Mpst, Dock10, Txnip, Mycbp2, Cfap58, Rnf41, Cyp39a1, Capzb, Hmgcr, Yipf3, Dusp5, Slc38a1, Slc6a21, Ppp1r3e, Prkcsh, Dhx15, Ubxn2a, Crlf3, Ss18l1, Rflna, Hmox1,
Iglv3, Ccdc63, Ticam1, Slc38a2, Fbxl16, Acad8, Cenpp, Trim2, Cd3g, Capn10, Coa4, Nomo1, Kmt5a, Radil, Pabir1, Spats1, Ncoa4, Myo6, Kcnab2, App, Vav2, Gpr171, Fes, Zfp65, Abtb1,
Xpr1, Def6, Dock4, Alkbh3, Snrpe, Naa16, Epn2, Larp4b, Pwp2, Kcnh6, Pik3r1, Ndufs1, Dnajc24, Stx12, Ten1, Alcam, Sclt1, Usp34, Tti2, Kcnk4, Zfp800, Ei24, Osbpl5, Cast, AU041133,
Ltbp2, Zbtb4, Rlbp1, Vdac3, Khdrbs1, Gucd1, Pdcd10, Tbc1d23, Sh3tc1, Tpst2, Sema4b, Cat, Srcin1, Eral1, Sf3b2, Cap1, Cyth2, Sgtb, Zfp382, Stk32c, Gtf3c3, Zfp148, Bri3bp, Dclre1c, Slc25a53,
Mrm1, Syngap1, Chek1, Pacc1, Plpp2, Tc2n, Tmem116, Usp5, Shld2, Zdhhc23, Morf4l2, Ell2, Cebpa, Ccr8, Ctsb, Vps26b, Sema7a, Zfp808, Slc25a10, Pou2f1, Rprd2, Yaf2, Rapgef3, Copz1, Sfpq,
Map7, Rtn4, Dnajc15, Lrrc61, Pigv, Dnal4, Ern1, Pole, Tceal9, Ubap2, Ubr3, Zfp708, Cisd2, Dpm3, Ciapin1, Atp6v1b2, Arhgap10, Plxna3, Arih1, Mindy3, Rab6a, Agbl5, Lrch4, Zfat, Cenpw,
Slx9, Atn1, Abcc5, Frmd6, Gm11175, 2310061I04Rik, Adam33, Gigyf2, Ppil4, Cers5, Mogat1, Pgap1, Atad1, Cdc34, Atp1b1, Catsper2, Riox1, Snrpb, Dpp3, Npcd, Gmps, Zfhx2, Rnf145, BC051142, Srsf3,
Sbds, Brd4, Spo11, Ppl, Cdc20, Zyg11b, Nudcd1, Fam174c, Adgrb1, Fuz, Fam13a, Gm28042, Pex6, Hsbp1, Slc26a2, Drc8, Zhx3, Vps13d, Rapgef1, Btbd9, 9130213A22Rik, Arhgap23, Rnf8, Rps26, Ubald2,
Pdgfa, Dnlz, Ccdc62, Mrps22, Mphosph10, Rpl23a, Phf10, Pigt, Timcc, Arl8b, Pole2, Clasp1, Wdfy2, Ntaq1, Pcnp, Zbtb37, Kif5c, Tiam2, Braf, Bscl2, G2e3, Ccdc17, Nphs1, Plekhb1, Ctsa,
Slc8b1, Gtpbp4, Septin1, Zdhhc9, Fosl2, Fbln1, Shfl, Gnl3l, Chid1, Mei4, Zbtb48, Nfkbiz, Rpl41, Rpl7, Noa1, Zfr2, Fam76b, Slc9a1, Atrx, Ggta1, Slc41a3, Dennd4a, Pfkp, St8sia5, Pkp4,
Acd, Pfkl, Tmem164, Med9, D2hgdh, Lyrm2, Arl5c, Ift46, Irak4, Selenos, Tram1, Itgb2, Notum, Ehmt1, Gps2, Efcab9, Rbms1, Eef2k, Mki67, Senp3, Gm26938, Rbm15b, Clba1, Anp32a, Pdp1,
Hip1, B4galnt4, Camta2, Mettl5, Adi1, Samd8, Swi5, Pbx4, Gstm1, Pitpnm2, Dennd6b, Eif2s1, Kctd21, Cirbp, Pigo, Slc35d3, Vamp1, Bad, Kiaa1522, B9d2, Nt5c3b, Mga, Gm13889, Dop1a, Plscr3,
2810408A11Rik, Srpk1, Prrc2b, Sgms2, Optn, Ddx47, Fkbpl, Stum, Mnt, Mpc1, Wdr19, E2f4, Zfp712, Mtif2, Limk1, Mrpl17, Cdyl2, Lrpap1, St8sia1, Hmgb2, Ndufb11, Thumpd1, Rac3, Mcu, Bambi,
Hip1r, Cpt2, Prrc2c, Wiz, Rps23, Slc22a5, Lpcat4, Zfp746, Skil, Dnmt3b, Spata32, Fbxo2, Rpl22, Nol6, Tcf3, Tmem120a, Lrrc25, Zfp26, Trmt13, Fdx1, Nudt4, Rxylt1, Pgghg, Mxi1, Mrps18a,
Tcaim, Pgap2, M6pr, Kdg4, Nras, Cnih3, Snrk, Atl1, Cdv3, H2-Q10, Arl3, Phf5a, Srrm3, Pih1d1, Rab8b, Adcy9, Slamf6, Dhx34, Hk2, Ptpn4, Elovl7, H2-K1, Pfkfb4, Rhcg, Stard4,
Pdrg1, Mtch1, Dusp15, Tmpo, Mtcl1, Klhl42, Ttll11, Ppm1f, Arhgap6, Brox, Tex22, Pdcd6, Kctd10, Xkrx, Zswim6, Ccny, Spsb4, Kctd13, Rbm43, Dapk1, Ehd3, Chchd2l2, Slc7a6, Drosha, Commd6,
Dhps, Zfyve26, Marchf6, Slc7a5, Nxph4, Il17ra, Anxa6, Nav2, Cnst, Bend3, Mrm3, Plekhg5, Lrrc51, Snx33, Dpy19l1, Ltbp4, Tmem150c, Rpusd2, Alkbh8, Rab3a, Bsg, Rmdn1, Igf1r, Zfp260, Srrt,
Gm20449, Tpd52l2, Ccnk, Eya3, Sertad1, Ston2, Dctn3, Mthfd1, R3hcc1, Tnfaip3, Rhbg, Grpel2, Rbm11, Txn2, Stk11ip, Cfap46, Zfp821, Smap2, Arhgef11, Nfxl1, Crk, Frmd4a, Ccdc91, Cox17, Spry1,
Abitram, Gpaa1, Dcaf13, Txlna, Rtel1, Ccz1, Fam219b, Slain1, Crtc3, Nckap5l, Lipt1, Rbm48, Oasl1, Prpf3, Cript, Tlcd3a, Rad54l2, Ankrd16, Pyroxd1, Ubr2, Ndufv1, Kif20b, Pi4k2a, St7, Ing5,
Cdc40, St7l, Pmvk, Rpl34, Cnot1, Acyp1, Saxo6, Tle5, Antxr2, Gng3, Nploc4, Dtx1, Col6a2, Oxnad1, Bbc3, Plin3, Plekha4, Pitpnc1, Ptpru, Ercc8, Sppl2b, Ccdc51, Dusp3, Baz2b, Sec16a,
Obi1, Sema4g, Ints10, Grik4, Mmaa, Lpgat1, Kansl1l, Zbtb44, Kbtbd6, Rpl12, Ppp2r1a, Ccne1, Txlnb, Utp4, Spred1, Wtap, Rab39a, Atad2, Noc3l, Spata33, Zfp523, Cntln, Zbtb7a, Ankzf1, Myl12b,
Sumo3, Csrp1, Tpx2, Slc2a1, Ormdl3, Arid3a, Ubxn4, Lrrc74b, Slc45a4, Slc7a4, Eif3b, Senp6, Plekhm1, Tbccd1, Ebag9, Psmg1, Agpat1, Appbp2, B3gnt7, Jade3, Ephb2, Cd53, Ak4, Aloxe3, Gm29094,
Syvn1, Zzz3, Wwp1, Nf1, Tedc1, Lcmt2, Sil1, Ccdc14, Rsph1, Mfng, Anxa5, Tmbim6, Ddx39a, Trir, Dnaaf10, Mtcp1, Arc, Slc30a4, Kremen1, Rab5c, Iah1, Chd9, Zwint, Trafd1, Cd180,
Ndel1, Cfap20, Rps13, Fam171a1, Wdr45, Sdccag8, Chst10, Lsm2, Pnn, Scarb2, Cdc26, Chrac1, Klhl17, Abca7, Elovl1, Lmbr1, Il6ra, Slc38a6, Wipi1, Spata2, Zgpat, Btg2, Fgf20, Rpf2, Vmn1r4,
Rps6ka1, Fam221b, Plxnd1, Lancl1, Ggact, Sp3, Rbm22, Sowahc, Smim12, Wdr45b, Sephs1, Hoxa7, Stx1a, Rad54b, Gm5447, Mtmr3, Armc8, Rps27a, Kras, Plod1, Lyset, Ift88, Rnf44, Themis, Cnot11,
Tmbim4, Lrp6, Stat6, Ssr2, Vps35l, Ppif, Rnf139, Pam16, Lin7c, Exoc6, Adam9, Lsm4, Kif7, Spire2, H2az1, Fam171a2, Nek4, Apobec3, Zfp68, Tmem232, Get3, Snrpc, Napepld, Cndp2, Ski,
Ptcd3, Ctdspl2, Tmco1, Sike1, Tmed4, Hsd17b12, Plcl1, Adcy8, H2bc21, Nudt9, Fam90a1b, Sympk, Heatr1, Slbp, Alg6, Selenom, Ubiad1, Gja4, Pttg1ip, Trip4, Casp2, Pgls, Rab3gap1, Eif4h, Ice1,
Mknk1, Clpx, 1500011B03Rik, Slc41a1, Mmut, Daam1, Zmynd12, Tarbp2, Elovl2, Surf4, Rnaseh1, Crybg1, Aste1, Lsm11, Prag1, Gng4, Vsir, Clasrp, Fam98c, Cyfip2, Arrb2, Ctnna1, Gba1, Mocs1, Psd,
Sbno2, Fgf9, Raly, Cdk5rap3, Iglc2, Lclat1, Kcnk12, Gnao1, Mief1, Iqck, Gpc2, Alg11, Wdr7, Cox16, Polr2e, Dennd6a, Tmem177, Eloa, Acsl1, Mapt, Dusp12, Nagk, Tma7, Taf8, Top1,
Lin52, Grm6, Csrnp2, Cenpn, Gid8, Pbrm1, Dnajb9, Tsacc, Itgb1, Mpzl3, Zkscan1, Septin9, Ttbk2, Rfx2, Kars1, Stard5, Map3k14, Zfp516, Pard6g, Apobr, Nhej1, Acp5, Cnot2, Bmal1, Slc2a6,
Rpl38, Mrpl19, Dstn, Akirin2, Tgfb2, Schip1, Bmp8a, Mrm2, Trp53i13, A730061H03Rik, Rfx7, Sirt3, Zfp558, Kbtbd4, Erg28, Sez6l2, Flnb, Stard6, Gmcl1, Nek7, Ttc21a, Rpf1, Rrm1, Ctu2, Cacna2d2,
Ncln, Slc38a7, Tigd3, Clspn, Ankrd39, Mrfap1, Prr13, Arsg, Atp5mg, Gm10644, Smim8, Acvr2b, Slc2a3, Wasl, Arf5, Cnppd1, Cacna1d, Wbp1l, Rnf168, Agpat4, Ang, Tbc1d5, Stx6, Klc4, Fh1,
Slc25a15, Atg12, Pigz, Rmdn3, Ehbp1l1, Stk25, Lbhd1, Hif1an, Ndufa11, Trit1, Zfp617, Ap4e1, Rit1, Fbxo25, Gart, Pwwp3a, Ap2a2, Rnft2, Galnt4, Cct8, Nfkbia, Klhl32, Slfn8, Bub1, Tspo,
Rbm26, Rnase6, Champ1, Eva1b, Cdkl1, Srgap2, Zfp639, Rgl2, Slc1a4, Pet117, Smox, Fxyd7, Gpr19, Pcf11, Zfp174, Iqcc, Kmt2d, Ppp2r3a, Irf5, Denr, Ubtd2, Lca5, Dync2li1, Edem1, Tmem42,
Prmt5, Ccdc43, Cep57l1, Scrn2, Gm21981, Irs3, Tsc22d4, Rab28, Sec24d, Rab40b, Bsnd, Rfc4, Sac3d1, Ddx43, Smim30, Vwa5b2, Gfus, Nub1, Atp6v0a2, Zscan26, Mfn1, Cdkn2aip, Plekha3, Igsf3, Lrig1,
B3gat3, Phtf1, Ska1, Mall, Lims1, Efcab14, Laptm4a, Slc25a32, Adar, Crot, Znrf2, Akirin1, Itpk1, 4933408J17Rik, Hexd, Hs3st3b1, Frat1, Zfp354c, Slc35a5, Dnajb1, Antkmt, Hnrnpc, Pced1a, Pofut2, Icosl,
Atl3, Acot13, Ift172, Ranbp2, Mtmr14, Icmt, Anapc7, Brap, Sh3gl1, Kirrel2, Nppc, Cxxc1, Polr1d, Ablim2, Rab8a, Senp8, Eaf1, Rab24, Rabep2, Gmnn, Mapk3, Hpcal1, Mxd3, Ncapd2, Cxcr4,
Ttll5, Chd2, Rpp25, Hyal3, Crb3, Commd9, Ate1, Ddx23, Bod1, Imp4, Fndc3a, Ybx3, Csnk1d, Ctns, Twnk, Mlf2, Gng2, Trim28, Mtf2, Tnip1, Cc2d1a, Map3k8, Gm44503, Phf12, Trim17,
Rabl6, Syt11, 3110070M22Rik, Mroh1, Tnrc18, Rnase4, Jund, Ferry3, Pcyt1b, Homer3, Derl1, Tmtc3, Bccip, Atg4b, Mib1, Slc26a11, Gnptab, Atad3a, Orc3, Suv39h1, Isca2, Mcts1, Pdap1, Ankrd9, Sgo1,
Tmem260, Zfp512, Cep350, Dnase1l3, Phf8, Arid3c, Pald1, Ttll13, Pamr1, Phf6, Ung, Gm43552, Arrdc3, Nck1, Stag3, Ankle2, Pon2, Tmem167b, Med4, Msl2, Actrt3, 2310033P09Rik, Nifk, Akna, Lrp8,
Tor1a, Mrps30, Prnp, Focad, Mau2, Cdpf1, Chst14, Pcx, Cdk12, Ift43, Rtl8c, Gm20431, Nfatc2ip, Mrpl40, Rbm27, Elf2, Zfp691, Apip, Vps52, Esco1, Cdk5r1, Plcxd2, Jpt1, Ppm1m, Pabpc4,
Dnajc13, Zfp809, Pcsk2, Cyld, Atad5, Slc12a9, Top1mt, Dhx35, Lmna, Ptcd2, Ttc17, Exd2, Camk1d, Dram2, Unc93b1, Lrriq3, Tmem80, Spg7, Nup205, Lrig2, Ndc80, Tmc6, Acp1, Pik3c3, Dcaf10,
Cops4, Hs3st6, Lmo2, Zfp296, Tmem186, Mrpl27, Samtor, D16Ertd472e, Cpd, Dnase2a, Acot11, Oxsr1, Txn1, Tbx21, Zfp689, Ctnnbip1, Gatc, Nt5dc1, Atg13, Sh3yl1, Rpp14, Pds5a, Pum1, Fbxl5, Sh3bp2,
Mrps11, Grin1, Mrpl35, Ccs, Colgalt2, Apoo, Josd1, Rpl19, Npc2, Cyrib, Naa30, Cenpv, Pdcd2, Tomm20, Rpl27a, Rpl37, Srsf2, Adpgk, Dtd1, Ndufaf3, Prkcd, Ankrd35, Emc6, Vps29, Podnl1,
Xpo6, Ano8, Abca1, Inafm1, Styx, Eif2s3y, Dnaja1, Cabp1, Nceh1, Nphp1, Atg10, Nmnat1, Dzip3, Noxo1, Prdm15, Samd10, Atrnl1, Mxd1, Fpgs, Slc16a5, St8sia6, Gfm2, Id3, Cenph, 2510039O18Rik,
Ado, Eno1, Epo, Slc39a9, Haus6, Tbc1d17, Cox6a1, Brix1, Gtpbp1, Asb4, Psmd9, Pfdn6, Sumf1, Syn2, Hivep2, Rpain, Dand5, Garem2, Praf2, Shisa4, Pkd1, Creld1, Tra2b, Rap1a, Tmem101,
Gsap, Dnaja3, Ctsd, Dynll2, Mttp, Pex13, Fbxo17, Insig1, Lrrk1, Usf2, Sh3bgrl, Tceal1, Gstz1, Dgat1, Patj, Parp11, Rnf185, Zfp40, Ddx31, Mcm2, Zfp606, Usp51, Stxbp3, Usp39, Atf2
